developmental and epileptic encephalopathy 27
Mus musculus, Alliance of Genome Resources disease annotations

A developmental and epileptic encephalopathy characterized by early onset seizures, delayed psychomotor development and intellectual disability with variable severity that has material basis in heterozygous mutation in the GRIN2B gene on chromosome 12p12.

Identifier: DOID:0080444
Synonyms: DEE27; early infantile epileptic encephalopathy 27; EIEE27
Parent terms: is a early infantile epileptic encephalopathy; is a autosomal dominant disease; is a developmental and epileptic encephalopathy
Evidence codes: IEA electronic annotation

Associated genes (1):
- Grin2b (glutamate receptor, ionotropic, NMDA2B (epsilon 2)): implicated via orthology, IEA based on GRIN2B (Hsa)
